# Metabolism: lipid: fatty acid

Organism: Caenorhabditis elegans
Source: WormCat

Genes (68):
abhd-12 acbp-8 acdh-12 acs-1 acs-10 acs-11 acs-12 acs-13 acs-14 acs-15 acs-16 acs-17 acs-18 acs-19 acs-2 acs-20 acs-21 acs-22 acs-24 acs-3 acs-4 acs-5 acs-6 acs-7 ard-1
art-1 cytb-5.1 drd-1 elo-1 elo-2 elo-3 elo-4 elo-5 elo-6 elo-7 elo-8 elo-9 emb-8 F10G8.9 F32H2.6 F49E12.10 faah-1 faah-2 faah-3 faah-4 faah-5 faah-6 fard-1 fasn-1 fat-1
fat-2 fat-3 fat-4 fat-5 fat-6 fat-7 fath-1 hpo-8 mcat-1 mec-18 mecr-1 mecr-2 pkal-1 pod-2 sur-5 T28F3.5 tub-1 Y53F4B.18
